GO term: positive regulation of cytoskeleton organization
Species: Sus scrofa
Database: Gene Ontology annotations
Description: Any process that activates or increases the frequency, rate or extent of the formation, arrangement of constituent parts, or disassembly of cytoskeletal structures.
Identifier: GO:0051495
Synonyms: positive regulation of cytoskeleton organisation; up regulation of cytoskeleton organization; up-regulation of cytoskeleton organization; upregulation of cytoskeleton organization
Parent terms: is a positive regulation of organelle organization; is a regulation of cytoskeleton organization
Regulates: positively regulates cytoskeleton organization
Child terms with annotated genes: positive regulation of actin filament depolymerization (8); positive regulation of actin filament polymerization (31); positive regulation of intermediate filament depolymerization (1); positive regulation of microtubule polymerization or depolymerization (19); positive regulation of actin filament bundle assembly (35); positive regulation of centriole replication (10); positive regulation of actin nucleation (10); positive regulation of sarcomere organization (3); positive regulation of spindle assembly (5)
Aspect: biological process
Evidence codes: IEA electronic annotation

Genes annotated directly: involved in, IEA (4):
PLXNA3 PFDN2 FCHSD1 FCHSD2

Further genes annotated to more specific terms (110):
A0A287AXW5, ABL1, AKAP9, ALOX15, ANKRD53, ARF6, ARHGEF10, ARHGEF10L, BAG4, BAIAP2L1, BAIAP2L2, BMP10, BRK1, C1H15orf62, CARMIL1, CCDC15, CCDC88A, CCL11, CCL26, CCN2, CDC42, CDC42EP1, CDC42EP2, CDC42EP3, CDC42EP4,
CDC42EP5, CDK5RAP2, CEP120, CEP295, CFL2, CKAP5, CLIP1, CPAP, CRACD, CSF3, CTTN, CYFIP1, DCTN1, DRG1, DSTN, DYNC1H1, EDN1, EPHA1, EVL, F2RL1, FER, FERMT2, FES, FHOD1, GIT1,
GPR65, GPSM2, HSPA1A, HSPA1B, KATNB1, LIMA1, LIMCH1, LIMK1, LMOD1, LMOD2, LOC102159063, LOC110256054, MAPK15, MECP2, MTSS1, NCK1, NCK2, NCKAP1, NES, NF2, NRP1, NUMA1, NUP62, PDXP, PFN1,
PFN2, PLEK, POC1B, PPM1E, PPM1F, PPP1R35, PRKCE, PROX1, PTK2B, RAPGEF3, RGCC, RHOA, SASS6, SCIN, SKA1, SLAIN1, SLAIN2, SNX9, SORBS3, SPAG5, SPAST, STIL, STMN2, SYNPO2, SYNPO2L,
TESK1, TGFB3, TGFBR1, VASP, VIL1, VPS4B, WASF1, WASF2, WASF3, WHAMM
